Disease: Abnormal cortical gyration
Species: Homo sapiens
Database: DisGeNET, all sources
UMLS: C1856019
Class: Finding

Score 0.3 or more (1):
- TMX2 (thioredoxin related transmembrane protein 2)

Score 0.1 to 0.3 (16):
- DCX (doublecortin)
- MTOR (mechanistic target of rapamycin kinase)
- GLI2 (GLI family zinc finger 2)
- LAMA2 (laminin subunit alpha 2)
- MLLT1 (MLLT1 super elongation complex subunit)
- ATXN2 (ataxin 2)
- USP9X (ubiquitin specific peptidase 9 X-linked)
- OFD1 (OFD1 centriole and centriolar satellite protein)
- ADGRG1 (adhesion G protein-coupled receptor G1)
- PLAA (phospholipase A2 activating protein)
- CEP152 (centrosomal protein 152)
- CAMTA1 (calmodulin binding transcription activator 1)
- PHGDH (phosphoglycerate dehydrogenase)
- ASCC1 (activating signal cointegrator 1 complex subunit 1)
- FRAS1 (Fraser extracellular matrix complex subunit 1)
- HYLS1 (HYLS1 centriolar and ciliogenesis associated)
